Phenotype: embryonic/larval dorsal tracheal branch 2
Species: Drosophila melanogaster
Database: FlyBase phenotype annotations (phenotypic class, or the anatomical structure affected)
Description: Any embryonic/larval dorsal tracheal branch (FBbt:00000265) that is part of some tracheal metamere 2 (FBbt:00005027).
Identifier: FBbt:00000267
Synonyms: DB2
Parent terms: is a embryonic/larval dorsal tracheal branch; part of tracheal metamere 2

Genes whose perturbation gives this phenotype (3):
- esg (escargot): esg<35Ce-3> PMID:8951068; esg<G66> PMID:8951068; esg<35Ce-1> PMID:8951068
- Sec5 (Secretory 5): Sec5<E10> PMID:18083504
- tkv (thickveins): tkv<8> (embryonic stage) PMID:7720555
